Organism: Homo sapiens
Source: miEAA, miRWalk GO mature

microRNAs (20):
hsa-miR-505-5p, hsa-miR-29a-3p, hsa-miR-103a-3p, hsa-miR-92a-3p, hsa-miR-218-5p, hsa-miR-29c-3p, hsa-miR-153-3p, hsa-miR-7-5p, hsa-miR-1301-3p, hsa-miR-744-5p, hsa-miR-542-3p, hsa-miR-29b-3p, hsa-miR-26b-5p, hsa-miR-335-5p, hsa-miR-320a-3p, hsa-miR-625-5p, hsa-miR-222-3p, hsa-miR-375-3p, hsa-miR-455-3p, hsa-miR-145-5p

microRNA set: GO0043206 fibril organization
